Gene-disease associations from all sources, text mining included, DisGeNET
Organism: Homo sapiens

Thyroid Stimulating Hormone Resistance: TSHR
Thyroid cold nodule: TPO
Thyroid defect in oxidation and organification of iodide: TPO
Thyroid dysfunction, postpartum: TG, TPO
Thyroid fibrosis: TGFB1
Thyroid follicular hyperplasia: PRKAR1A
Thyroid hyperplasia: TSHR
Thyroid hypertrophy: TSHR
Thyroid lymphangiectasia: CCBE1
Thyroid papillary adenoma: BRCA2
Thyroid tumor metastasis: HSPG2, SDC2, HPSE
Thyrotoxicosis due to pituitary thyroid hormone resistance: GNAS, STX16, THRB, TXNRD2
Thyrotoxicosis with toxic single thyroid nodule: CACNA1S, GABRA3, KCNJ18
Thyrotropin deficiency, isolated: TSHB
Thyrotropin, Biologically Inactive: TSHB
Thyrotropin-Releasing Hormone Resistance, Generalized: TRHR
Thyroxine-Binding Globulin Deficiency: SERPINA7, TG, TTR
Tibia, Bowing of, with Pseudarthrosis and Pectus Excavatum: MET
Tibia, Hypoplasia of, with Polydactyly: LMBR1
Tibial Muscular Dystrophy: TTN, MYH7
Tibial aplasia and ectrodactyly syndrome: BHLHA9, ABR, NPL, SHFLD3
Tibial deviation of the 2nd toe: CHSY1
Tibial deviation of the 5th toe: CHSY1
Tibial deviation of toes: EIF4A3
Tibial hemimelia, polysyndactyly, triphalangeal thumb syndrome: LMBR1
Tibial pseudoarthrosis: NF1
Tibialis atrophy: DYNC1H1, RYR1, DYSF
Tibialis muscle weakness: MYH7, TTN, DYSF, GNE, C12orf65
Tic Disorders, Vocal: DRD4, SLC6A3
Tic, Gestural: SNAP25
Tic, Transient: SNAP25
Tic, Vocal: SNAP25, HDC, RAI1, SLITRK1
Tick-Borne Diseases: RAPGEF3
Tick-Borne Infections: RAPGEF3, CALR
Tick-borne fever: ALB, HSPD1
Tietz syndrome: MITF
Tietze's Syndrome: SMUG1
Tinea Pedis: ACF
Tinea Versicolor: FGF2, TNF
Tinea corporis (disorder): SQLE, DEFB4A, DEFB4B
